GO term: norepinephrine uptake
Species: Sus scrofa
Database: Gene Ontology annotations
Description: The directed movement of norepinephrine into a cell, typically presynaptic neurons or glial cells. Norepinephrine (3,4-dihydroxyphenyl-2-aminoethanol) is a hormone secreted by the adrenal medulla and a neurotransmitter in the sympathetic peripheral nervous system and in some tracts of the CNS. It is also the biosynthetic precursor of epinephrine.
Identifier: GO:0051620
Synonyms: levarterenol reuptake; levarterenol uptake; noradrenaline reuptake; noradrenaline uptake; norepinephrine import; norepinephrine reuptake
Parent terms: is a catecholamine uptake
Aspect: biological process
Evidence codes: IEA electronic annotation

Genes annotated directly: involved in, IEA (5):
- SLC22A2 (solute carrier family 22 member 2)
- SLC22A1 (solute carrier family 22 member 1)
- SLC22A3 (solute carrier family 22 member 3)
- SLC29A4 (solute carrier family 29 member 4)
- SLC6A2 (solute carrier family 6 member 2)
